small RNA 2'-O-ribose methyltransferase activity
Danio rerio, Gene Ontology annotations

Catalysis of the transfer of a methyl group from S-adenosyl-L-methionine to the oxygen atom of a nucleoside residue in a small RNA molecule. Reaction: S-adenosyl-L-methionine + small RNA = S-adenosyl-L-homocysteine + small RNA containing a 3'-terminal 2'-O-methylnucleotide.

Identifier: GO:0090486
Synonyms: small RNA 2'-O-methyltransferase; small RNA 2'-O-methyltransferase activity
Parent terms: is a RNA 2'-O-methyltransferase activity
Aspect: molecular function
Evidence codes: EXP inferred from experiment; IEA electronic annotation; ISS sequence or structural similarity

Genes annotated directly (2):
- bcdin3d (BCDIN3 domain containing): enables, ISS
- henmt1 (HEN methyltransferase 1): enables, EXP PMID:20859253; IEA
